Organism: Mus musculus (genes given as human orthologs)
Source: Harmonizome dataset Allen Brain Atlas Adult Mouse Brain Tissue Gene Expression Profiles
Set type: tissue
Association: gene-tissue associations by differential expression of gene across tissues
Measurement: gene expression by in situ hybridization

High expression (297):
H2BC18, RDM1, LRIG3, ADAMTS9, HAUS7, BCLAF3, LRRC19, PPP1R35, RNF144A, CASP4, LITAF, IFNA4, CPA4, SEMA3F, ADAM12, PFAS, NHERF4, KEL, APOH, ACTBL2, GPR15, NAA50, CFP, PIGC, FABP6,
FAT4, SOX14, YEATS4, UBQLN2, GIPC2, ATP7B, ADAM17, SLCO2A1, WBP2NL, MINPP1, PRKAG3, ABRAXAS1, PFKFB1, TNFRSF11A, RNF111, FABP4, CCIN, SACK1F, SH2D3C, SLC47A1, SPIC, FANCB, HACD1, KAT2B, MRGPRX4,
FGF23, RMP64, PPA2, HYKK, PIGN, ATXN1, SHARPIN, GPAM, SERPINB12, CAVIN1, SPECC1L, SPATA25, RBM48, VEZF1, EDNRA, ITGB3BP, DIAPH3, MED1, IRGC, OR1B1, SHB, DDO, OSR1, RASGRP2, MAB21L1,
VAX1, TREH, NT5C2, CST8, RAG2, SH3BP2, PRX, EPHB1, GALE, ADAD1, TAAR6, SERPIND1, EIF2B1, NKAIN3, LRRK1, LGALS4, LRRC14B, HABP4, MCMDC2, ARNT, MEIS3, LYZ, CARD11, RUNDC3B, ERMAP,
PPIL4, ELP6, ADAMTSL1, CATSPERB, YARS2, IDI1, CASP8, ACSF3, PLA2G4B, PRSS27, CKMT2, PLXNA1, RPP25, ACSBG1, NCF2, WDR45, CBLN2, RNF207, ANXA1, ISYNA1, PEX7, ZNF426, CSF2RA, CNTN6, PITX1,
TRAM1, WFDC9, PHLDB2, NUP35, PALS2, FAAP24, ELMOD2, POU4F2, HTRA2, CD3G, WRN, OR3A3, TMEM45B, NEU3, SLC16A9, SLIRP, ENAM, METTL5, PRKD1, IL18R1, PIK3R6, ATM, AEBP1, THBD, OTX2,
XRCC1, JSRP1, ASRGL1, MEOX1, NID1, S100A6, PGC, CHGB, ACAP1, SLC16A1, TSPAN8, ARHGAP5, COL1A1, NINL, XRCC4, CXXC4, NEK8, OR13D1, MRC1, SPATA22, MRGPRX3, C11orf86, ANPEP, MEI1, NEK3,
RARG, PARP14, STAT5A, FANCC, LTBP4, CCL3L3, BFSP1, ARFRP1, PIGV, MAD2L2, MCUB, HEPACAM, FZD6, RPL4, RIPOR3, PDCD2L, UPK2, OR1L8, EYA2, ZNF566, NIPA2, BCLAF1, EDEM2, EBI3, GABRB2,
ZNF334, KIF4A, SMARCD3, KITLG, SDSL, ARPC5L, KIZ, FCGRT, PYGM, KCNA2, TLE2, ACOT9, PPIA, ITM2A, STMND1, KIRREL3, MSRB3, CA5A, ANGPT4, PLXDC1, TCEAL7, NUDT13, SOX17, GDF10, CD163,
RNASE12, VSIG1, LHX9, ARHGEF10L, SACK1G, RASSF10, SH2D4A, TMEM64, UAP1L1, HIPK2, SOCS4, UBE2T, DVL2, KLF15, ARHGAP29, GPR63, KRT79, KIRREL1, GATAD2A, MYO6, CEBPE, SRSF11, HMGCL, PCSK6, COL24A1,
DNASE1L1, SEMA7A, SERPINA11, B3GNT5, AGO3, MGAT2, C1orf185, CES3, FOXD1, CYP39A1, ZNF569, CECR2, TSGA10IP, NCAPH, BICRA, NOP53, OR1L6, POLR2C, PTPDC1, SYNGR2, XAF1, IER5L, TFAP2D, SLC7A11, KIF22,
VSIG4, PPP1R14D, DMRTB1, LYG1, MYNN, CFAP410, TTN, OTUD6B, WDR25, UPP1, ZNF641, ZNF12, ZIC3, ZC4H2, PIM3, E2F1, PMM2, RASAL3, PUS7L, FAM20A, IMPDH1, CYB5D1

Low expression (441):
SYT4, FGF3, DNASE1, TLE1, OOEP, ELF2, PGLYRP3, NMB, LIPT1, ZNF488, POC1B, MAPK1IP1L, SRBD1, ZBTB21, RIOX2, VIPR2, IFNE, HAND1, GASK1A, RAB3B, CPA5, APH1A, MACIR, RBM11, TGFBR1,
PEAK1, OCRL, RALGPS2, QTRT1, GTF3C5, ILKAP, ACTN4, MYO5B, TPP2, DHX30, ZXDC, YAP1, TRHR, CNOT1, NADSYN1, SNRNP27, FOXD4, CASP6, ACADSB, EIF2S1, EIF2B2, FABP3, ARHGDIA, FHAD1, BNIPL,
FBXL21P, PRC1, AKR1B10, NUDT1, TSR3, SEMA4A, MLF1, VPS4A, LSG1, DCAF10, USE1, COQ8B, YDJC, DPH7, SMIM20, PIK3R4, PPP1R3A, TERF1, SOX11, ARF3, LAD1, MNX1, CLPTM1L, BRAT1, CCS,
SEMA5A, LMX1B, ATP11B, AURKB, EXOSC6, SLC22A14, CHRD, SLC45A2, GABRP, BMP1, ELOVL7, SLC35F5, RMND5B, RNF224, MUSK, MYCL, SMG5, ZNF474, ZAN, SMIM8, ARPC1A, TXNDC9, RBBP6, NDUFAF1, CRH,
RFC2, PRELID3B, GLS, KIF18A, CLEC1B, CRIM1, CDA, KTI12, NEURL1B, ACSL4, AKNAD1, SLC13A1, PCGF6, DBH, TOP3B, DNAJA4, EMILIN2, VPS13C, KIF26A, ENTPD5, EXOC7, AVP, TRAPPC2L, MTAP, GRPEL2,
USP48, TMEM186, PTP4A2, RXFP1, GPX6, WEE2, ZBTB48, HAUS8, GIMAP8, EPHA7, ASPM, MYL4, APOL6, BBOX1, PCSK4, FAM149B1, LTO1, TP53INP1, BLOC1S1, SHROOM1, RFC4, PBX1, NGFR, DMRT1, KICS2,
SOSTDC1, TMEM79, AZIN1, CMPK1, TNFRSF8, CNTN1, ASCC2, GNA14, C19orf47, ARPC5, OSGIN1, H2BC10, BBS7, TOMM40, PNMA2, KAT7, SCTR, GALR1, OSTC, EFL1, HGFAC, BCL2L2, TMEM39B, TCEAL5, RNF121,
SLC51A, CXCL10, MEP1A, NEIL2, GNPNAT1, TMEM248, THPO, IL6, MMS19, VPS11, THOP1, NAALAD2, GTF2I, CLOCK, MTF2, TUBGCP6, DSC2, THRA, SLC18A3, CDC42BPG, L2HGDH, GABRA2, GTF3C2, SMC5, CFD,
JADE1, SLC35D2, RAD54L, CNGA2, MYBL1, KCNJ6, DPP4, OS9, CIMAP1D, PRPSAP1, GHRL, ZKSCAN8, IFT52, SPINDOC, P2RX3, TELO2, MIA2, ENTREP1, SRPX, RTP2, PON3, CDC42EP2, ARHGAP25, RPN1, APOM,
DEDD, CAMSAP1, PLBD1, BPIFB1, DNAJC16, NEK7, PARVG, GPR101, MGAT1, FFAR2, DYTN, STX11, ALKBH8, TRAPPC3L, ACVR1C, FIS1, EMC6, PLXNA3, ACTG1, PDIA2, HCRT, YBX1, EPM2AIP1, CHMP6, TMEM53,
SLC10A7, NPHP4, NFU1, CCNH, CYP2E1, GPR61, CNR2, NRF1, CDCA7, C1QTNF6, XXYLT1, TNF, TBCK, CASS4, VPS54, ISY1-RAB43, NAA60, ADGRF1, ISLR2, LIAS, ADAM19, RNASEL, LGALS12, GRIN3B, FABP5,
C16orf96, POC1A, WDR41, SERPINA3, XRN1, ACVR1, TARM1, SPATS2, NTRK3, FOXN2, CLRN3, RPL18A, SEMA5B, SEMA4D, GCNT1, ALDH18A1, CRB1, LMO7, AMN1, TRIM36, ZSCAN21, HEATR1, NUP43, PARP2, TRHDE,
GPR35, IZUMO1R, NMT2, NHP2, AP3S1, ZNF410, KISS1, ACADS, PARP16, MICAL2, ANXA7, GET1, FADS1, SLC4A8, TEX28, HLCS, MYH7, WDR47, GATA1, KCTD10, MARCO, RPL7L1, DSG2, GJD4, CFAP68,
CASC3, HNRNPR, LAPTM5, CWC25, GALC, FAM161A, ABHD17C, CORO2A, ZCCHC9, ZHX3, TRIP13, POLR2B, ZCRB1, TMEFF1, TGFBR2, MRPS28, BARD1, HCRTR2, CYB561D1, SPIN4, IPO13, RNPS1, MTMR6, SPMIP9, PI4K2B,
AR, MICU2, KCTD6, FASTKD4, RNF223, PLEKHA1, SPRTN, RIN2, CORO1C, TRMT5, CMTR1, HTR7, KCNH3, CFAP206, DUSP19, ENKD1, RALA, TRPM1, ACVR2B, EIF2B4, EGF, ARMC8, ALDH16A1, TEKT4, UBQLNL,
SF3A1, STAT2, METTL1, MRPL27, ALG6, SNX8, NTF3, GRHL1, CDC34, VKORC1L1, FGD2, TMEM52, PRKAG2, TAAR5, TPH1, BPI, UGT1A4, CASTOR1, LLPH, MYG1, LRAT, CS, CBX5, SAV1, LYPLAL1,
TSSK3, GAS2L3, ARMC6, PITHD1, ODAD2, CHIA, NR5A1, TOMM6, MTIF2, ASB11, JMJD8, SLC44A3, IL17F, SHC4, EPHA3, GNG4, TMED1, ATP6V1A, FAM53A, VASH2, BOLL, CD4, EML6, CNOT6L, FOXM1,
EXOSC2, DACH2, KCNK9, ZNF408, CAB39L, DCAF5, UGGT2, OMA1, BUB1B, NAGK, TM7SF2, ADAMTS1, ZNF672, SCARA5, TMEM128, ORMDL3

Gene set: superficial stratum of IC
